Takes none of the above medications 6154 100
Homo sapiens, Enrichr library UK Biobank GWAS v1

Set type: genes mapped to variants associated with a trait
Resource: https://www.ukbiobank.ac.uk/tag/gwas/

Genes (45):
- RPP21 (ribonuclease P subunit p21)
- ABHD17C (abhydrolase domain containing 17C, depalmitoylase)
- TRIM27 (tripartite motif containing 27)
- PRR16 (proline rich 16)
- HLA-DQB1 (major histocompatibility complex, class II, DQ beta 1)
- ILRUN (inflammation and lipid regulator with UBA-like and NBR1-like domains)
- TRIM26 (tripartite motif containing 26)
- CHTF8 (chromosome transmission fidelity factor 8)
- TCF4 (transcription factor 4)
- RPA4 (replication protein A4)
- ABT1 (activator of basal transcription 1)
- MAD1L1 (mitotic arrest deficient 1 like 1)
- BLTP1 (bridge-like lipid transfer protein family member 1)
- C2 (complement C2)
- C6orf136 (chromosome 6 open reading frame 136)
- CRHR1 (corticotropin releasing hormone receptor 1)
- OR14J1 (olfactory receptor family 14 subfamily J member 1)
- HLA-B (major histocompatibility complex, class I, B)
- BTN2A2 (butyrophilin subfamily 2 member A2)
- TRPM8 (transient receptor potential cation channel subfamily M member 8)
- HLA-G (major histocompatibility complex, class I, G)
- CELSR2 (cadherin EGF LAG seven-pass G-type receptor 2)
- SLC22A3 (solute carrier family 22 member 3)
- SORCS3 (sortilin related VPS10 domain containing receptor 3)
- ECM1 (extracellular matrix protein 1)
- FHL5 (four and a half LIM domains 5)
- H2BC17 (H2B clustered histone 17)
- MEF2D (myocyte enhancer factor 2D)
- FOXP2 (forkhead box P2)
- STAT6 (signal transducer and activator of transcription 6)
- PHB1 (prohibitin 1)
- KANSL1 (KAT8 regulatory NSL complex subunit 1)
- BAG6 (BAG cochaperone 6)
- ZNF76 (zinc finger protein 76)
- IER3 (immediate early response 3)
- ZBTB46 (zinc finger and BTB domain containing 46)
- RABGAP1L (RAB GTPase activating protein 1 like)
- H3C12 (H3 clustered histone 12)
- HLA-C (major histocompatibility complex, class I, C)
- FGF6 (fibroblast growth factor 6)
- OR10C1 (olfactory receptor family 10 subfamily C member 1)
- TRIM31 (tripartite motif containing 31)
- SLC44A4 (solute carrier family 44 member 4)
- PCDH9 (protocadherin 9)
- POM121L2 (POM121 transmembrane nucleoporin like 2)
